Organism: Macaca mulatta
Source: Gene Ontology annotations
Aspect: cellular component
Evidence codes: IBA biological aspect of ancestor; IEA electronic annotation; ISS sequence or structural similarity

Genes annotated directly (6):
- SHISA9 (shisa family member 9): is active in, IBA | located in, IEA
- LRRC4C (leucine rich repeat containing 4C): is active in, IEA
- SHISA6 (shisa family member 6): is active in, IBA
- GPER1 (G protein-coupled estrogen receptor 1): located in, IEA; ISS
- SHISA8 (shisa family member 8): is active in, IBA
- SHISA7 (shisa family member 7): is active in, IBA

Genes annotated directly: located in, IEA (6):
ATP6AP2, TRPV1, ICAM5, CLCN2, GRIA1, DAGLA

GO term: dendritic spine membrane
The portion of the plasma membrane surrounding a dendritic spine.
Identifier: GO:0032591
Parent terms: is a neuron projection membrane; is a synaptic membrane; part of dendrite membrane; part of dendritic spine
